Organism: Homo sapiens
Source: Enrichr library Allen Brain Atlas 10x scRNA 2021
Set type: marker genes of a cell type
Resource: https://portal.brain-map.org/

Up-regulated or higher (106):
SYT9, LOC101927636, HOMER2, SYT3, LOC101928096, PER3, SLC15A4, SMAD5, ASNSD1, IMMP1L, MRPL41, LOC105374718, MECP2, FAM234B, TSNARE1, TLE2, B3GALNT2, HES4, ZNF512, ZNF33B, C1QTNF3-AMACR, MB21D2, PNOC, CUTA, TMCO1,
RMND5A, SPANXA2-OT1, TBC1D8B, GET1, RAVER2, HMBOX1, ATP7B, LOC105375144, PLSCR1, LOC105377568, ANKAR, LOC101928522, MAGEC3, TATDN3, PRKCA-AS1, PPWD1, HMGN1, NUCB2, ANKRD20A11P, TRIM24, SPCS1, HMGN2, BCL2L2-PABPN1, HSPA13, TMEM200C,
TMEM164, MXD4, LOC101929095, HNRNPK, METTL4, LOC105375688, EHMT2, LOC105379364, LOC105373918, DDX3X, LOC105377459, PMEPA1, SDK2, KCNN3, FLRT1, LINC00290, KIF5B, WSCD2, LOC646762, WDR41, KCNC4, LOC105373236, CALR, LOC105377565, UBE2D1,
GABRG2, RAB8B, INTS7, LOC105373229, SLITRK4, DDR2, NR2F1, MCFD2, CEP128, TNS3, SNRNP27, SEC14L1, DTD1, ZNF736, ZNF117, CDH4, MAEL, ITGA6, TM7SF2, PM20D2, MIR9-1HG, SNX7, TNRC18, ARRB1, C1GALT1,
DNAJB2, NRXN2, HEXIM1, PAX6, PLXNC1, MAPRE3

Down-regulated or lower (25):
MLIP, QTMAN, TENM2, HDAC9, FLRT2, KLHL32, MMP16, ARPP21, LOC100505797, MAF, LIMCH1, ATP8A1, KCTD16, EML6, PAM, KCNMA1, CACNA2D1, ASTN2, LRRC8C, CACNA1A, LRRTM3, ZEB2, MYRIP, LRRC8B, RPS6KA2

Set: Human Inh L3-6 PAX6 LINC01497
